Organism: Rattus norvegicus
Source: Gene Ontology annotations
Aspect: biological process
Evidence codes: IEA electronic annotation; ISO sequence orthology; ISS sequence or structural similarity

Genes annotated directly (8):
- Card9 (caspase recruitment domain family, member 9): involved in, ISS; IEA; ISO
- Fcar (Fc alpha receptor): involved in, ISO
- Irak4 (interleukin-1 receptor-associated kinase 4): involved in, IEA; ISO
- Jagn1 (jagunal vesicle mediated transporter 1): involved in, ISS; IEA; ISO
- Kmt2e (lysine methyltransferase 2E): involved in, IEA; ISO
- Pla2g1b (phospholipase A2 group IB): involved in, ISO
- Slc11a1 (solute carrier family 11 member 1): involved in, ISS; ISO
- Wdr1 (WD repeat domain 1): involved in, IEA; ISO

Genes annotated directly: acts upstream of or within, ISO (5):
AABR07028902.1 Ace Cd300lb Lyst Myo1f

Further genes annotated to more specific terms (19):
Nlrp6, Vamp7, Stxbp3, Ctsg, Cxcl1, Tusc2, Scnn1b, Anxa3, Trem1, Trem3, Ncf1, Stxbp2, Myd88, Dao, Stx11, Arg1, Pcyox1l, Elane, Mpo

GO term: neutrophil mediated immunity
Any process involved in the carrying out of an immune response by a neutrophil.
Identifier: GO:0002446
Parent terms: is a myeloid leukocyte mediated immunity
Child terms with annotated genes: neutrophil degranulation (6); neutrophil mediated cytotoxicity (14)
